Term: ICD10:K
Species: Homo sapiens
Database: DISEASES (Jensen lab), knowledge channel; confidence from 1 to 5

Genes annotated directly (2):
- SAA1 (serum amyloid A1): confidence 3, AmyCo
- SAA2 (serum amyloid A2): confidence 3, AmyCo

Genes annotated directly: confidence 5, MedlinePlus | confidence 4, UniProtKB-KW (28):
- ITGB6 (integrin subunit beta 6)
- ENAM (enamelin)
- ODAPH (odontogenesis associated phosphoprotein)
- AMTN (amelotin)
- AMELX (amelogenin X-linked)
- NR1H4 (nuclear receptor subfamily 1 group H member 4)
- ABCB4 (ATP binding cassette subfamily B member 4)
- KLK4 (kallikrein related peptidase 4)
- RELT (RELT TNF receptor)
- ATP8B1 (ATPase phospholipid transporting 8B1)
- MMP20 (matrix metallopeptidase 20)
- RET (ret proto-oncogene)
- EDN3 (endothelin 3)
- GDNF (glial cell derived neurotrophic factor)
- SACK1H (scaffolding CK1 anchoring protein H)
- SOX10 (SRY-box transcription factor 10)
- ACP4 (acid phosphatase 4)
- GPR68 (G protein-coupled receptor 68)
- LAMB3 (laminin subunit beta 3)
- NRTN (neurturin)
- ABCB11 (ATP binding cassette subfamily B member 11)
- EDNRB (endothelin receptor type B)
- SLC24A4 (solute carrier family 24 member 4)
- SP6 (Sp6 transcription factor)
- FAM20A (FAM20A golgi associated secretory pathway pseudokinase)
- WDR72 (WD repeat domain 72)
- DLX3 (distal-less homeobox 3)
- AMBN (ameloblastin)

Genes annotated directly: confidence 5, MedlinePlus (91):
ABCA2, ABCB1, ABCC2, ABCG5, ABCG8, ACTG2, APC, APOC3, ARAF, ARHGAP6, ARID1A, ATG16L1, BAP1, BRAF, BRCA1, BRCA2, CDH1, CDK6, COL17A1, COL7A1, CTNNA1, DSPP, EGFR, ERBB3, FGFR2,
FLNA, GATA4, GCKR, GNAS, HLA-DQA1, HLA-DQB1, HLA-DRB1, IDH1, IDH2, IL10, IL10RA, IL10RB, IL12B, IL23R, IRF5, IRGM, JAG1, JAK2, KLF14, KMT2C, KRAS, LAMA2, LAMA3, LAMC2, LMOD1,
LRRK2, MBOAT7, MET, MUC2, MUTYH, MYH11, MYLK, NDC80, NF1, NOD2, NOTCH2, NRAS, NRG1, NRG3, PBRM1, PCDHA13, PEG3, PIK3CA, PNPLA3, PTEN, PTPN2, PTPN3, RADIL, RB1, RNF43,
ROBO2, SEMA3C, SEMA3D, SH3BP2, SLC22A4, SLC22A5, SMAD4, STAT3, STK11, TERT, TM6SF2, TP53, TRIB1, TSC1, TYK2, ZFPM2

Genes annotated directly: confidence 4, UniProtKB-KW (26):
- AKR1D1 (aldo-keto reductase family 1 member D1)
- AMACR (alpha-methylacyl-CoA racemase)
- CNNM4 (cyclin and CBS domain divalent metal cation transport mediator 4)
- CYP7B1 (cytochrome P450 family 7 subfamily B member 1)
- ECE1 (endothelin converting enzyme 1)
- HSD3B7 (hydroxy-delta-5-steroid dehydrogenase, 3 beta- and steroid delta-isomerase 7)
- KIF12 (kinesin family member 12)
- KIFBP (kinesin family binding protein)
- L1CAM (L1 cell adhesion molecule)
- LTBP3 (latent transforming growth factor beta binding protein 3)
- MYO5B (myosin VB)
- PEX1 (peroxisomal biogenesis factor 1)
- PEX6 (peroxisomal biogenesis factor 6)
- PSKH1 (protein serine kinase H1)
- ROGDI (rogdi atypical leucine zipper)
- SEMA7A (semaphorin 7A (JohnMiltonHagen blood group))
- SLC10A7 (solute carrier family 10 member 7)
- SLC13A5 (solute carrier family 13 member 5)
- SLC25A13 (solute carrier family 25 member 13)
- SLC51A (solute carrier family 51 member A)
- TJP2 (tight junction protein 2)
- USP53 (ubiquitin specific peptidase 53)
- VPS33B (VPS33B late endosome and lysosome associated)
- VPS50 (VPS50 subunit of EARP/GARPII complex)
- ZEB2 (zinc finger E-box binding homeobox 2)
- ZFYVE19 (zinc finger FYVE-type containing 19)
